Organism: Homo sapiens
Source: Gene Ontology annotations
Aspect: biological process
Evidence codes: IBA biological aspect of ancestor; IEA electronic annotation; ISS sequence or structural similarity

Genes annotated directly (3):
- KIFAP3 (kinesin associated protein 3): involved in, IEA
- KIF5A (kinesin family member 5A): involved in, IBA; IEA
- KIF3B (kinesin family member 3B): involved in, ISS; IEA

Genes annotated directly: involved in, IBA (4):
- KIF5C (kinesin family member 5C)
- KIF17 (kinesin family member 17)
- KIFC2 (kinesin family member C2)
- KIF5B (kinesin family member 5B)

GO term: anterograde dendritic transport of neurotransmitter receptor complex
The directed movement of a neurotransmitter receptor complex along microtubules in nerve cell dendrites towards the postsynapse.
Identifier: GO:0098971
Parent terms: is a receptor localization to synapse; is a anterograde dendritic transport
